Organism: Homo sapiens
Source: Harmonizome dataset HPO Gene-Disease Associations
Set type: phenotype
Association: gene-phenotype associations by mapping disease genes to disease phenotypes
Measurement: association by data aggregation

Genes (92):
- GDF2 (growth differentiation factor 2)
- CTNNB1 (catenin beta 1)
- FECH (ferrochelatase)
- HJV (hemojuvelin BMP co-receptor)
- LBR (lamin B receptor)
- KRT8 (keratin 8)
- COG4 (component of oligomeric golgi complex 4)
- APC (APC regulator of Wnt signaling pathway)
- CC2D2A (coiled-coil and C2 domain containing 2A)
- MPI (mannose phosphate isomerase)
- MET (MET proto-oncogene, receptor tyrosine kinase)
- FAH (fumarylacetoacetate hydrolase)
- BCS1L (BCS1 ubiquinol-cytochrome c reductase complex chaperone)
- CYP7B1 (cytochrome P450 family 7 subfamily B member 1)
- KRT18 (keratin 18)
- CAV1 (caveolin 1)
- BSCL2 (BSCL2 lipid droplet biogenesis associated, seipin)
- AMACR (alpha-methylacyl-CoA racemase)
- HFE (homeostatic iron regulator)
- SKIC2 (SKI2 subunit of superkiller complex)
- DKC1 (dyskerin pseudouridine synthase 1)
- TERC (telomerase RNA component)
- TP53 (tumor protein p53)
- AP1S1 (adaptor related protein complex 1 subunit sigma 1)
- PPARG (peroxisome proliferator activated receptor gamma)
- SLC25A13 (solute carrier family 25 member 13)
- VIPAS39 (VPS33B interacting protein, apical-basolateral polarity regulator, spe-39 homolog)
- NHP2 (NHP2 ribonucleoprotein)
- SFTPA2 (surfactant protein A2)
- PDGFRL (platelet derived growth factor receptor like)
- FOS (Fos proto-oncogene, AP-1 transcription factor subunit)
- SMAD4 (SMAD family member 4)
- PPP1R3A (protein phosphatase 1 regulatory subunit 3A)
- AGPAT2 (1-acylglycerol-3-phosphate O-acyltransferase 2)
- UROD (uroporphyrinogen decarboxylase)
- IFT43 (intraflagellar transport 43)
- MPV17 (mitochondrial inner membrane protein MPV17)
- TALDO1 (transaldolase 1)
- CTC1 (CST telomere replication complex component 1)
- GBA1 (glucosylceramidase beta 1)
- USB1 (U6 snRNA biogenesis phosphodiesterase 1)
- SERPINA1 (serpin family A member 1)
- GBE1 (1,4-alpha-glucan branching enzyme 1)
- ALMS1 (ALMS1 centrosome and basal body associated protein)
- GALT (galactose-1-phosphate uridylyltransferase)
- RBPJ (recombination signal binding protein for immunoglobulin kappa J region)
- EOGT (EGF domain specific O-linked N-acetylglucosamine transferase)
- INPP5E (inositol polyphosphate-5-phosphatase E)
- NOP10 (NOP10 ribonucleoprotein)
- ACVRL1 (activin A receptor like type 1)
- SCARB2 (scavenger receptor class B member 2)
- ARHGAP31 (Rho GTPase activating protein 31)
- NOTCH1 (notch receptor 1)
- POLG (DNA polymerase gamma, catalytic subunit)
- TREX1 (three prime repair exonuclease 1)
- TINF2 (TERF1 interacting nuclear factor 2)
- COG6 (component of oligomeric golgi complex 6)
- DOCK6 (dedicator of cytokinesis 6)
- PHKG2 (phosphorylase kinase catalytic subunit gamma 2)
- LIPA (lipase A, lysosomal acid type)
- HSD3B7 (hydroxy-delta-5-steroid dehydrogenase, 3 beta- and steroid delta-isomerase 7)
- NPHP3 (nephrocystin 3)
- APOE (apolipoprotein E)
- WRAP53 (WD repeat containing antisense to TP53)
- TMEM67 (transmembrane protein 67)
- SKIC3 (SKI3 subunit of superkiller complex)
- VPS33B (VPS33B late endosome and lysosome associated)
- F5 (coagulation factor V)
- ALDOB (aldolase, fructose-bisphosphate B)
- IGF2R (insulin like growth factor 2 receptor)
- ATP7B (ATPase copper transporting beta)
- JAG1 (jagged canonical Notch ligand 1)
- ENG (endoglin)
- AKR1D1 (aldo-keto reductase family 1 member D1)
- PIGA (phosphatidylinositol glycan anchor biosynthesis class A)
- TERT (telomerase reverse transcriptase)
- SLC40A1 (solute carrier family 40 member 1)
- JAK2 (Janus kinase 2)
- IL21R (interleukin 21 receptor)
- TFR2 (transferrin receptor 2)
- ABCB4 (ATP binding cassette subfamily B member 4)
- RTEL1 (regulator of telomere elongation helicase 1)
- AXIN1 (axin 1)
- ALAS2 (5'-aminolevulinate synthase 2)
- HBB (hemoglobin subunit beta)
- RPGRIP1L (RPGRIP1 like)
- ABCB11 (ATP binding cassette subfamily B member 11)
- CASP8 (caspase 8)
- ATP8B1 (ATPase phospholipid transporting 8B1)
- PIK3CA (phosphatidylinositol-4,5-bisphosphate 3-kinase catalytic subunit alpha)
- SLC30A10 (solute carrier family 30 member 10)
- DGUOK (deoxyguanosine kinase)

Set: cirrhosis
Link: http://compbio.charite.de/hpoweb/showterm?id=HP:0001394
